# supt1

Organism: Homo sapiens
Source: Harmonizome dataset GeneRIF Biological Term Annotations
Set type: biological term
Association: gene-biological term associations from literature-supported statements describing functions of genes
Measurement: association by literature curation

Genes (9):
- CXCR4 (C-X-C motif chemokine receptor 4)
- B2M (beta-2-microglobulin)
- TRA (T cell receptor alpha locus)
- RAG2 (recombination activating 2)
- RAG1 (recombination activating 1)
- NOTCH1 (notch receptor 1)
- CAV1 (caveolin 1)
- TRB (T cell receptor beta locus)
- HTATSF1 (HIV-1 Tat specific factor 1)
